Disease: Barber-Say syndrome
Species: Danio rerio
Database: Alliance of Genome Resources disease annotations
Description: A syndrome characterized by d by the association of excessive hair growth (hypertrichosis), papery thin and fragile (atrophic) skin, outward turned eyelids (ectropion) and a large mouth (macrostomia). It is that has material basis in heterozygous mutation in the TWIST2 gene on chromosome 2q37.
Identifier: DOID:0060549
Synonyms: BBRSAY; BSS; hypertrichosis, atrophic skin, ectropion, and macrostomia
Parent terms: is a syndrome; is a hypertrichosis; is a eyelid disease; is a Skin Abnormalities; is a Hypertelorism; is a Hirsutism; is a Macrostomia
Evidence codes: IEA electronic annotation

Associated genes (1):
- twist2 (twist2): implicated via orthology, IEA based on TWIST2 (Hsa)
